PD091857
Homo sapiens, Probes & Drugs

Targets (4):
- SLC6A2 (solute carrier family 6 member 2): biochemical pActivity 7.19
- SLC6A3 (solute carrier family 6 member 3): biochemical pActivity 5.24
- SLC6A4 (solute carrier family 6 member 4): biochemical pActivity 6.72
- HRH1 (histamine receptor H1): biochemical pActivity 8.0
